Organism: Mus musculus
Source: Mouse Genome Informatics, Mammalian Phenotype annotations of single-gene genotypes

Genes whose perturbation gives this phenotype (6):
- Ptgs2 (prostaglandin-endoperoxide synthase 2): Ptgs2<tm1Fun>/Ptgs2<tm1Fun> PMID:16614756
- Cpb2 (carboxypeptidase B2): Cpb2<tm1Jcmm>/Cpb2<tm1Jcmm> PMID:14521589
- Fgg (fibrinogen gamma chain): Fgg<tm1Lord>/Fgg<tm1Lord> PMID:15304068; Fgg<tm1Lord>/Fgg<+> PMID:15304068
- P2ry1 (purinergic receptor P2Y, G-protein coupled 1): P2ry1<tm1Bhk>/P2ry1<tm1Bhk> PMID:10502826
- Hrg (histidine-rich glycoprotein): Hrg<tm1Wja>/Hrg<tm1Wja> PMID:15869579
- Serpinf2 (serine (or cysteine) peptidase inhibitor, clade F, member 2): Serpinf2<tm1Hrl>/Serpinf2<tm1Hrl> PMID:10090937

Further genes annotated to more specific terms (3):
- Plat (plasminogen activator, tissue)
- Fcer1a (Fc receptor, IgE, high affinity I, alpha polypeptide)
- Plau (plasminogen activator, urokinase)

Phenotype: abnormal thrombolysis
altered ability to break up (lyse) blood clots that are restricting the blood flow
Identifier: MP:0003422
Parent terms: is a abnormal blood coagulation
Child terms with annotated genes: reduced thrombolysis (3)
